Organism: Homo sapiens
Source: Enrichr library BioPlex 2017
Set type: proteins that physically interact with the named protein or belong to its complex
Resource: http://bioplex.hms.harvard.edu/

Genes (19):
ADGRG5, ARMC1, CCDC126, DNAAF2, EDA, ERMP1, FITM2, FKRP, GP1BB, HAX1, HTR3A, IKBIP, MGAT5, NUFIP1, P2RY1, TSPAN3, VNN2, YIPF3, ZDHHC18

Gene set: GPM6A
